# CDC16

Organism: Homo sapiens
Source: Harmonizome dataset MSigDB Cancer Gene Co-expression Modules
Set type: co-expressed gene
Association: gene-gene associations by co-expression of genes across collections of microarray samples
Measurement: gene expression by microarray or RNA-seq

cell division cycle 16. This gene encodes a component protein of the APC complex, which is composed of eight proteins and functions as a protein ubiquitin ligase. The APC complex is a cyclin degradation system that governs exit from mitosis. Each component protein of the APC complex is highly conserved among eukaryotic organisms. This protein and two other APC complex proteins, CDC23 and CDC27, contain a tetratricopeptide repeat (TPR), a protein domain that may be involved in protein-protein interaction. Multiple alternatively spliced variants, encoding the same protein, have been identified. [provided by RefSeq, Jul 2008] (NCBI Entrez Gene Database, 8881)

Genes (73):
- MAPRE1 (microtubule associated protein RP/EB family member 1)
- SRRM1 (serine and arginine repetitive matrix 1)
- CDC16 (cell division cycle 16)
- MPHOSPH9 (M-phase phosphoprotein 9)
- TOMM70 (translocase of outer mitochondrial membrane 70)
- ARIH2 (ariadne RBR E3 ubiquitin protein ligase 2)
- PPP1CC (protein phosphatase 1 catalytic subunit gamma)
- HNRNPD (heterogeneous nuclear ribonucleoprotein D)
- CBFB (core-binding factor subunit beta)
- SAFB (scaffold attachment factor B)
- BAZ1B (bromodomain adjacent to zinc finger domain 1B)
- CAMKK2 (calcium/calmodulin dependent protein kinase kinase 2)
- MTREX (Mtr4 exosome RNA helicase)
- HNRNPR (heterogeneous nuclear ribonucleoprotein R)
- PTDSS1 (phosphatidylserine synthase 1)
- ANP32A (acidic nuclear phosphoprotein 32 family member A)
- AK2 (adenylate kinase 2)
- ASXL1 (ASXL transcriptional regulator 1)
- PRPF40A (pre-mRNA processing factor 40A)
- GNB1 (G protein subunit beta 1)
- SRP72 (signal recognition particle 72)
- PDXDC2P-NPIPB14P (PDXDC2P-NPIPB14P readthrough, transcribed pseudogene)
- TNPO3 (transportin 3)
- RMND5A (required for meiotic nuclear division 5 homolog A)
- MYCBP2 (MYC binding protein 2)
- DCTD (dCMP deaminase)
- EIF1AX (eukaryotic translation initiation factor 1A X-linked)
- VDAC2 (voltage dependent anion channel 2)
- USP24 (ubiquitin specific peptidase 24)
- MDC1 (mediator of DNA damage checkpoint 1)
- RBPJ (recombination signal binding protein for immunoglobulin kappa J region)
- ANAPC5 (anaphase promoting complex subunit 5)
- IMMT (inner membrane mitochondrial protein)
- LRPPRC (leucine rich pentatricopeptide repeat containing)
- PRKDC (protein kinase, DNA-activated, catalytic subunit)
- TARDBP (TAR DNA binding protein)
- NDUFS4 (NADH:ubiquinone oxidoreductase subunit S4)
- DDX39A (DExD-box helicase 39A)
- DIAPH1 (diaphanous related formin 1)
- PDIA6 (protein disulfide isomerase family A member 6)
- HCFC1 (host cell factor C1)
- POM121 (POM121 transmembrane nucleoporin)
- DEAF1 (DEAF1 transcription factor)
- SLBP (stem-loop histone mRNA binding protein)
- NSUN5P2 (NSUN5 pseudogene 2)
- YARS1 (tyrosyl-tRNA synthetase 1)
- SLC35E2A (solute carrier family 35 member E2A (pseudogene))
- ZFC3H1 (zinc finger C3H1-type containing)
- KHSRP (KH-type splicing regulatory protein)
- XRCC5 (X-ray repair cross complementing 5)
- ERCC5 (ERCC excision repair 5, endonuclease)
- NSD2 (nuclear receptor binding SET domain protein 2)
- GTF2A2 (general transcription factor IIA subunit 2)
- IARS1 (isoleucyl-tRNA synthetase 1)
- NPM3 (nucleophosmin/nucleoplasmin 3)
- DDX19A (DEAD-box helicase 19A)
- XPO7 (exportin 7)
- TREX2 (three prime repair exonuclease 2)
- ESD (esterase D)
- RNF44 (ring finger protein 44)
- UPF3A (UPF3A regulator of nonsense mediated mRNA decay)
- VDAC3 (voltage dependent anion channel 3)
- DKC1 (dyskerin pseudouridine synthase 1)
- RAD23A (RAD23 nucleotide excision repair protein A)
- CBR4 (carbonyl reductase 4)
- DDX19B (DEAD-box helicase 19B)
- EIF4EBP2 (eukaryotic translation initiation factor 4E binding protein 2)
- SMARCC1 (SWI/SNF related BAF chromatin remodeling complex subunit C1)
- SDHB (succinate dehydrogenase complex iron sulfur subunit B)
- MBNL1 (muscleblind like splicing regulator 1)
- DUT (deoxyuridine triphosphatase)
- KRIT1 (KRIT1 ankyrin repeat containing)
- TM9SF2 (transmembrane 9 superfamily member 2)

Link: http://www.broadinstitute.org/gsea/msigdb/cards/MORF_CDC16
